Structure: forebrain ventricle
Species: Danio rerio
Database: Alliance of Genome Resources curated wild-type expression
Identifier: ZFA:0001259
Synonyms: forebrain vesicle; prosencephalic ventricle
Parent terms: is a anatomical entity; is a multi-tissue structure; part of forebrain; part of ventricular system
Aspect: zebrafish anatomy

Genes expressed here (15):
- atp11b (ATPase phospholipid transporting 11B): (Pharyngula:Prim-5, RNA in situ) PMID:32344036
- ccdc57 (coiled-coil domain containing 57): (Pharyngula:Prim-5, RNA in situ) PMID:36669737
- cldn5a (claudin 5a): (Pharyngula:Prim-15, RNA in situ) PMID:20080584
- cyp1b1 (cytochrome P450 family 1 subfamily B member 1): (Adult, RNA in situ) PMID:34685728
- foxl1 (forkhead box L1): (Pharyngula:Prim-5, RNA in situ) PMID:16980626
- hs3st1l2 (heparan sulfate (glucosamine) 3-O-sulfotransferase 1-like 2): (Hatching:Long-pec, RNA in situ) PMID:17075882
- lrp2a (low density lipoprotein receptor-related protein 2a): (Hatching:Long-pec, immunohistochemistry) PMID:21379331
- ncor1 (nuclear receptor corepressor 1): (Pharyngula:Prim-5, RNA in situ) PMID:19735730
- pds5b (PDS5 cohesin associated factor B): (Hatching:Long-pec, RNA in situ) PMID:19723591
- rad21a (RAD21 cohesin complex component a): (Hatching:Long-pec, RNA in situ) PMID:19723591
- septin10 (septin 10): (Larval:Day 4, RNA in situ) PMID:39672481
- smc1al (structural maintenance of chromosomes 1A, like): (Hatching:Long-pec, RNA in situ) PMID:19723591
- smc2 (structural maintenance of chromosomes 2): (Hatching:Long-pec, RNA in situ) PMID:19723591
- smc3 (structural maintenance of chromosomes 3): (Hatching:Long-pec, RNA in situ) PMID:19723591
- smc4 (structural maintenance of chromosomes 4): (Hatching:Long-pec, RNA in situ) PMID:19723591
